# Caroli disease

Organism: Drosophila melanogaster
Source: Alliance of Genome Resources disease annotations
Evidence codes: IEA electronic annotation

A bile duct disease that is characterized by abnormal dilatation of the intrahepatic bile ducts.

Associated genes (1):
- Oseg6 (Outer segment 6): implicated via orthology, IEA based on WDR19 (Hsa)

Identifier: DOID:0050876
Synonyms: Caroli's disease; Carolis Disease
Parent terms: is a ciliopathy; is a choledochal cyst
